Organism: Arabidopsis thaliana
Source: Gene Ontology annotations
Aspect: biological process
Evidence codes: IBA biological aspect of ancestor; IEA electronic annotation

Genes annotated directly (1):
- AT4G06599 (ubiquitin family protein): involved in, IEA; IBA

GO term: regulation of proteasome assembly
Any process that modulates the rate, frequency, or extent of the aggregation, arrangement and bonding together of a mature, active proteasome complex.
Identifier: GO:0090364
Parent terms: is a regulation of protein-containing complex assembly
Regulates: regulates proteasome assembly
